Gene set: HOXD3
Species: Homo sapiens
Database: Harmonizome dataset JASPAR Predicted Human Transcription Factor Targets 2025
Description: homeobox D3. This gene belongs to the homeobox family of genes. The homeobox genes encode a highly conserved family of transcription factors that play an important role in morphogenesis in all multicellular organisms. Mammals possess four similar homeobox gene clusters, HOXA, HOXB, HOXC and HOXD, located on different chromosomes, consisting of 9 to 11 genes arranged in tandem. This gene is one of several homeobox HOXD genes located at 2q31-2q37 chromosome regions. Deletions that removed the entire HOXD gene cluster or 5' end of this cluster have been associated with severe limb and genital abnormalities. The protein encoded by this gene may play a role in the regulation of cell adhesion processes. [provided by RefSeq, Jul 2008] (NCBI Entrez Gene Database, 3232)
Link: https://ncbi.nlm.nih.gov/gene/3232
Set type: transcription factor
Association: target gene-transcription factor associations predicted using known transcription factor binding site motifs
Measurement: association by computational motif search

Genes (1470):
AKAP17A, H4C15, PRR20E, H3C7, LIPI, FCER1A, COPS2, MFAP1, SMARCAD1, WDR76, OR4K17, ASMT, H2BC4, TAAR8, ITGA10, OR2L5, ADGRL2, DDI2, VN1R5, PP2D1, DOT1L, THBS2, API5, KLB, CPNE2,
COL28A1, DUSP28, CANT1, EVI5, SPRYD4, LRRN3, FPR1, PDK4, ZFAND2B, TUSC3, NIPSNAP3A, OR52N5, ZNF536, CCDC172, DUXB, OR8U1, MSR1, FGF12, KLRC4-KLRK1, ABCB1, GPHRA, ETFRF1, CST8, MS4A1, HEY2,
TRIM6-TRIM34, HTR3E, TRAFD1, MEF2C, RFPL4AL1, ZNF664, DLC1, MIURF, FMO4, DMXL1, ITFG1, SLC5A12, OR4F17, NAALAD2, ZC3HAV1, OPN1MW3, PMF1-BGLAP, CYP3A7-CYP3A51P, GOLGA1, ZFHX4, OR10K1, CMKLR2, AGR2, CD200R1, RBM33-DT,
HECA, ZFP37, METTL2B, MRPL48, CTIF, VPS72, MPV17L, MACC1, PNN, GPR141, CFH, SFTA2, KIF2B, SEMA6A, FYCO1, SEC24C, OR8H2, HRNR, DAND5, MALRD1, ZNF519, SCYL2, NPVF, OR5L1, DRAXIN,
ASB11, ASPN, PALMD, ZNF235, DNAI7, MFN1, ATF6, DDX60L, OR4K2, ABCA9, OTOL1, CYP7A1, TRIM64, ERMARD, DYNLT2, GRID2, OR4K5, OR4D10, GALM, PAMR1, ANO5, OR5AC2, CENPF, DBR1, SSU72L6,
RFPL4A, TAS2R10, ZNF267, SLC11A2, SLC25A46, AKR1C1, AGPAT5, ARTN, TMPRSS11A, SLITRK5, GOLGA8N, TANK, NDST4, RNASE9, OR10R2, OR5L2, IFNG, L3MBTL1, KRTAP6-2, OR52B6, CLEC7A, COPS4, SP140, OR2H2, RIPOR1,
PAPOLG, OBI1, OR4N5, KLRC2, OR8G1, TAS2R9, CLEC17A, THEMIS, PHF24, HAPLN1, IL17B, TRIM22, SAMD9, MROH9, AKAP6, BABAM2, OR4Q2, SLC26A3, FPGT-TNNI3K, MAGT1, OR4P4, RNFT1, GFRA1, DORIP1, CCDC152,
SRI, GYPE, TRMU, RFPL1, TATDN2, SAMD9L, ESM1, DEFB114, SMTN, ZMPSTE24, OR10G7, PEX7, CSNK2A2IP, APBB1IP, ASB14, OR5AR1, GSTA1, AMTN, CD9, OR4Q3, OR1C1, METTL2A, GRIA1, CDKL4, ATP5PB,
FRMPD4, TNFRSF11B, KCNJ2, ZNF784, SNRPN, DTHD1, OSTN, FAABTP, SLC15A5, SLMAP, SLC35G1, COL14A1, GPR87, ETFBKMT, GULP1, RNF222, DEFB130A, UBAP1L, HELT, MIPEP, AMOTL1, OR2L3, PRAMEF26, GNG11, CLPSL1,
TPBG, CD200R1L, FOXC2, PDE8B, VHL, CRYBG1, PLPPR5, MPG, WWTR1, TGFB1I1, OR2L13, TMEM252, SRBD1, OR4M2B, NDUFA8, SLITRK4, GYS2, OR4C6, KRTAP4-9, LOC100996750, CLCN3, CNTNAP2, TSPAN33, SLC38A1, IDO2,
NFKBIZ, CLEC12B, MMP10, ZNF195, ATXN3L, TRIM40, OR2A1, GANC, ANKUB1, OR2L2, CLDN14, OR9I1, MYH1, CCDC54, ADAM20, OOSP1, UFM1, ZBED1, CDC37L1, OR52P1, CPA6, AKR1E2, ADAD1, ZBTB8A, SPINK13,
GSTA5, RIPOR3, OR8B3, PCDHGB3, TRPM8, IFNAR1, RASSF6, UBN2, TMEM63B, MBNL1, RNASE7, ZPBP, ENTHD1, OR4C15, MAGOHB, IL12B, NME9, NDNF, FANCC, EYS, KRTAP20-4, NPIPB6, SLCO1B3, OR7A5, OR7C1,
OR11H1, OR11H12, ZRANB1, GALNT1, ETNK1, SCAF1, PNLIPRP1, DYTN, HHLA1, ASB15, HJV, RNF125, PCDHA10, HECTD2, DCTN3, GMNC, GNE, RRAGB, CRNKL1, FAR1, SUMO4, PGC, SEMA4B, TRIM48, OR10G8,
AOC2, PCDHA4, CACNG8, STXBP5L, OR2AP1, OR4E2, HESX1, LRRC70, ATP12A, OR2B6, DCTN6, DEFB130B, RRH, SSBP1, H2AC4, CELA2B, OR7C2, FAM177B, ALG14, FMO3, RSL1D1, LARP1B, LIMK2, CLPTM1, AGXT,
FAM186A, KRTAP15-1, SLC39A12, MPZL3, BRINP2, DEFB105A, GSX2, CD300E, PRRX1, DHDH, OR52E4, GABRG2, RPL23A, VSIG2, GPA33, GTPBP1, SS18L2, OR1Q1, TCERG1, FAM240B, PCGF6, PLXNA4, ZNF22, ACRV1, TRIP4,
PCLAF, BARHL1, PRAMEF9, GFRAL, CPA5, OR4K14, SLC2A2, HADHB, BPIFB6, GCM1, PCNX4, YY2, PNKD, MAGED4, RHAG, IL18, FETUB, TRPA1, PCDH10, CD163, PLSCR3, KRT23, GLIS3, VAPB, PRKG1,
TRIM49D2, NRXN1, EMB, CLRN2, SCPPPQ1, GADD45A, FUT2, PLCXD3, ZNF124, NLRP4, PCDHA5, KIAA0408, BUB1B-PAK6, CHIC1, DEFB112, NIF3L1, TBK1, IGSF6, ZNF585A, POLR1A, OPN5, OR5D16, CD163L1, OR5I1, FOXO4,
GABRA1, THAP6, GASK1A, MID2, PKD2L2, LYG2, PCDHGC3, GOLGA8J, EPC2, TEK, SACS, MNS1, FTCDNL1, CREB5, TBC1D13, ZNF445, LPAR4, TDRD15, TRAPPC3L, ITM2B, EXD2, EHF, TMEM225B, GOLGA8T, GOLGA8H,
NMUR2, LRRC39, CXCL10, BCL2L2, SPRR2E, MITF, CLRN1, MALT1, ARHGEF10L, NEBL, FCRLB, HRH4, C6orf89, MRNIP, SIDT1, CEACAM21, STARD3NL, OR14L1, CRYAB, OR52N4, OR51L1, RPS23, PCDHGA6, DSG1, GDAP1,
RYR1, CYLD, SPTA1, VDAC2, KLC3, CASP10, GABRA2, TLN2, NLRP11, OR2G3, OR10AG1, KRTAP10-11, PRPF38B, OR13C5, PBX1, OR13A1, RAPGEF3, LCE1D, MARCKS, KRTAP2-3, CFHR3, MYL7, TSLIG3B, OR2M3, ATG7,
APOOL, CFHR4, GPR21, CHAMP1, FMN2, DRD3, GP6, OR2M2, POLR2J3, PIK3C3, SLC9A4, CRB1, METAP2, PHEX, C1QTNF1, PRMT1, RAB11A, NREP, HSD17B12, USP43, RBM27, OR5A2, SLCO1B1, NOX5, ERMN,
ARID1B, FBXO40, OR2J3, OR11H7, ZG16, ARHGEF33, GABPA, TMEM167B, ENPEP, LARP4, RAD54L, DSCAM, RPS24, DEFB134, CAMLG, RPL36, ZCCHC13, SPATS2, NUP205, GDA, OR1L4, STT3A, GPR160, ST8SIA5, CCDC175,
RAB25, P2RY8, UPF1, OR8H3, ZNF304, SCO1, SLC9A9, CHCHD2, DLX1, RARS2, ORC3, PTP4A1, TNPO1, LUZP2, GGA1, SLC38A9, RGPD2, THUMPD2, CLDN12, STAM, TAAR9, GJE1, CHD1L, ZMAT4, ZSCAN30,
SPC25, CMC2, RCBTB2, RAB3C, DBF4B, BICRAL, PRXL2A, ZEB2, TMEM39A, POGLUT1, B3GNT4, SGK3, MS4A4E, GNAO1, CCNJ, GABRG1, LEKR1, GSTA2, OR2T35, OR8A1, MINDY2, LIPK, EVI2B, UBQLNL, TCIM,
H3-3A, GBP2, WDCP, ADAP2, TEFM, OR10X1, HLA-DOB, KRT222, BMPER, STK32A, ABCA4, OR6Y1, CAPN7, ZBED3, FERMT3, H2BN1, LAMA4, HEATR1, DFFA, OR5T3, CRISP2, ZNF879, OR8S1, FGL1, CAPZA2,
PTGES2, DUSP12, CXXC4, PROP1, IMMP1L, KCNIP1, TRIM49C, FKBP14, ABCB5, POLR1B, FCRL5, GTPBP8, PM20D2, RPL22L1, CLEC9A, MAP2K7, AGTR2, SNX12, TAS2R7, IL31RA, ILDR2, MAEL, FAM216B, RNF11, FAM204A,
CNGA3, CASP4, ABRACL, OR4D9, PYROXD1, KRABD5, VIM, TMPO, SPATA13, OR13G1, ACOT1, NBPF19, MORN5, SEMA3C, OR2T11, UNCX, HMMR, CABS1, MYH15, NHLRC2, UBA3, SULT1E1, CATSPERB, LMBRD1, GALNT17,
PITX2, COL4A6, COL4A5, ASB4, TM4SF4, LDHD, CAP1, GABRR3, GDPD4, DPY19L4, NEK1, TMEM178A, ZNF738, OR14A2, PSMD14, RHOF, CEP152, TRIM74, SCHIP1, LSM8, S100G, SPATA31F1, ERC2, OR5H6, OR8J3,
YPEL5, FNDC7, ABLIM3, CTAGE8, PAK4, NEIL1, MYOT, GFM2, NSA2, GIMAP1, MRPS33, GIMAP1-GIMAP5, TMPRSS4, SMR3A, GORASP2, HERC5, VCX3B, HTN3, IL33, ACSS3, OSTC, PATE4, PRKG2, PLXNC1, CR2,
SMIM35, PNPO, NPL, CBLN2, HLA-DQB2, RALGPS2, ODAPH, OR51B6, TRIM39, ELK4, TNKS, NOX3, KNSTRN, PTCH2, OR4L1, NUFIP1, GXYLT2, CYP4B1, ERCC4, LOC101928965, OR4K13, ANKEF1, TMEM202, GUCA2A, MUC3B,
ATP13A5, SEC61A1, PBOV1, TPX2, PCDHGA5, KDM4A, IAH1, AP1AR, MRPL19, GALNT15, MORF4L2, THSD4, FOSB, REPIN1, GUCY2D, TDRKH, WDR3, CXCL13, OR10K2, DNM3, MSX2, FUBP3, NR2F2, OR5D3, TCEAL4,
OR6K3, FAM47E-STBD1, PSMD7, NEU2, RRN3, TRIM77, UPRT, MSTN, KRTAP9-3, GNRH1, BCL6, ASXL3, BCAS2, BDH1, F9, FGFR4, FSIP1, OR4N4, OR4N4C, COQ10B, APEX2, MYCT1, OOSP4A, IQCB1, DMAP1,
NEO1, RPS8, ZNF677, POP5, BPIFC, RASSF3, PCYOX1, NSMCE1, SMIM47, NADSYN1, DHCR7, H2BK1, IL22RA2, KLRC1, SPINK14, TLX3, NRDE2, AASDHPPT, ADH7, POSTN, PSMB2, NCAM1, RXFP2, VANGL2, DEFB116,
GNRH2, CSRP3, PRRG4, CFAP73, ITPRID1, IPO5, CUTC, MNDA, HLA-E, MAF1, CFAP299, BCAT2, NEUROD6, MRO, HAO2, OR9G9, GARIN1B, CUL4A, ZNF681, IFT54, PLEKHA6, ZNF770, ALDH1A3, MYO16, ROS1,
EXO5, REG3G, ERCC1, DKK1, CHAC2, FAM221A, GMNN, RAB3GAP1, GALNT14, KRTAP13-1, GNL3, TNFRSF19, CFAP97D1, OR14J1, EIF4G1, ZNF559, GPHN, SNRNP48, STRADB, KCTD3, TASOR2, MYPN, RNF139, CHAF1A, VWC2L,
MED17, SERF1A, SERF1B, TNFAIP3, HIRIP3, PCDHGB7, LCE3C, RBM46, VPS33B, WFDC10A, SLFN14, DNAJB4, KLRC4, MSANTD5, FRG2C, MGP, CHGA, OR2A2, DNAJC8, PLGLB2, B4GALNT2, LRRC49, SSU72L5, PLN, SCGN,
FAM47B, DAZL, ANKRD30B, TRIM51, NFATC4, AK5, EPGN, ALMS1, TCEANC2, SAMD7, CPLX4, ZNF107, CORT, PRR5L, H2AC7, SPAG5, GPR15, OR5AL1, OR6C2, FCRLA, GNG12, CFAP45, FBXO28, TEX13D, IFT88,
FANCL, DHX30, TPTE, OR10H4, LITAFD, ZNF2, OR2L8, CHEK2, ZNF880, PLEKHG7, HFE, MPP2, KLRK1, PIGB, FRMD4A, TEX50, OR13C4, IL20RB, NUGGC, RO60, NPIPB11, TSPAN19, LRRIQ1, SERTAD4, CACNA1D,
OR6M1, MALSU1, PI3, SLC25A24, CLDN4, TDO2, ARMCX3, SLC35B1, CA13, NKX2-2, PARP15, TECTB, CAV2, SDC2, ATP1A4, SMAD9, ABCA10, PMEL, KGD4, CFAP36, OCRL, PKN2, ISOC1, ZFP2, PTPRQ,
PNRC1, CFAP141, UNC13B, ANGPTL3, SMCO1, SPATA45, FOXN3, HSPB3, SMARCA4, IGFL2, ROCK2, ZNF117, ERV3-1, CLDN18, IL19, ARG2, SULT1B1, COPS3, CDC16, CCDC159, TLR1, TLR6, STK17B, IFNA21, COMMD3-BMI1,
AMELX, TREML1, TMPRSS15, GLG1, PARP1, FUT1, FGF21, SMPDL3A, APOBEC3C, P2RY1, GZMH, ZNF91, OR8K1, TOR1AIP1, FBXO46, UQCC3, CR1, KDM3B, RASSF9, GDI2, SLC22A14, FEZF2, WDTC1, CEP97, EDA,
SGCD, FAM240A, SLC22A7, OR6C3, NDEL1, CUBN, VWA3A, RNASE3, KRTAP22-2, DHRS9, FAM216A, OR1L3, KPLCE, NKAPD1, HAO1, YIPF4, ABCA6, MPP7, BTNL2, FUNDC2, MTUS2, ZNF93, PKP2, OR6C70, HLF,
SLC38A11, CSAG2, MMP27, OR2G6, SGTA, RHCE, FDCSP, OR10H3, PLEKHB2, PNRC2, RIPK2, DEFB119, ATP11C, GOLGA8B, ACOT12, FBXW10, MIX23, MSL3B, MYRFL, RUBCNL, ADAMTS19, TGIF1, SH2D3C, LCE1C, DEPTOR,
VPS35L, TRNAU1AP, PRDX1, MANBAL, ALG13, COLEC10, FCAR, VWA2, OR51G2, LMO2, SPINT4, OR6K6, PDGFRL, FOXR2, FGL2, FMNL1-AS1, GPR65, CCL18, KLHL8, KCNJ16, JMY, CFAP54, DEGS1, DMGDH, OR52H1,
IREB2, ABHD5, SLC25A44, OR51M1, HPSE2, ARL4D, MEI1, TRO, TNP1, F13B, PPIG, ECT2L, FABP12, ATL1, DCK, KRTAP27-1, PCDHB11, POLG2, RPL6, MSS51, NUTM1, NOP10, PRP4K, SMIM20, NME5,
BAAT, FLG2, MAPRE2, RNF133, BAZ1A, TRRAP, NASP, MKLN1, UQCC1, ARHGEF26, GIMD1, OR2D3, TMEM144, WFDC6, RAB27B, PPP1R3C, SAA2, SGMS2, ZNF534, PEX19, SAA4, KCNRG, GJA8, UGT1A3, ATP6AP2,
KRT24, INO80C, ORMDL3, TNFSF15, UBASH3B, APH1B, OMD, ZSCAN4, BCAS4, HEATR3, DEFB107B, SMU1, GLRB, FBXO45, KLHL28, STEAP2, TMEM218, LIPM, IL33R, IL18R1, NFIA, OR2I1, LRRC72, TYR, FFAR1,
PCDHB6, BTN3A3, GNG2, TTR, RBP3, BRD3OS, IRAK2, RNF180, MTIF2, POLI, CERS2, PDHX, GTF2E2, SYNGAP1, NOSTRIN, IL18RAP, ZNF160, SOSTDC1, ZNF490, TIPARP, TCEAL2, FAM171B, ZNF658, CPA4, CCL25,
PCCA, CEP85, USP8, NANS, DDX27, TRIM13, MC2R, EI24, RNLS, RAB33B, KRT39, XTBD1, TMEM53, POLR3G, TMEM126A, OR4D1, NOX4, FBXO25, ITGAV, SLC13A2, RAB9B, NKAPL, CLRN3, OR13C2, MEI4,
PIK3C2G, MIA, TBX19, MS4A3, HLA-B, LCMT1, MFAP5, DPY30, SPMIP10, OR1A2, INTS6L, KL, TRPC5OS, SFT2D2, PRDM7, ERMP1, ZFC3H1, SUB1, FSTL5, ARHGEF9, POU2AF2, APPL1, SORBS2, ARK2C, GALNT5,
ALDH8A1, ADH6, STS, MED27, OR51T1, OR52J3, NTPCR, ROBO2, HORMAD2, FKBP9, BPIFA3, GUCA1C, BAMBI, LRFN3, FABP9, PPIAL4E, PYDC2, CCDC169-SOHLH2, KCTD20, PXT1, TMEM165, GRWD1, GLMN, NLRP2B, FOLR2,
CCZ1B, OR5T1, CDC42EP3, MRLN, PPIL3, PRODH2, AMER3, LTBP4, HIF1AN, ACAD10, MYH4, HNRNPM, CENPW, TTC39C, UGT2A1, TMPRSS11D, IL15, MSRB3, IGSF23, KCNN4, TECTA, HORMAD1, ETAA1, IVD, RGS1,
HMSD, EPC1, SUGCT, WFDC11, SSX4, FZR1, KDM4F, SEH1L, ZNF480, SLC31A2, SEC23A, HGD, CREBRF, RSPH14, CHRFAM7A, STAP1, GTF2H3, EIF2B1, CPHXL, ABCC9, GOLT1B, RECQL, GATM, AFG2B, FAM43B,
SLC15A2, DTX4, HBZ, ARHGAP33, RPS3, PNLIPRP3, TFAP2D, RTRAF, LRIF1, FSHR, TRMT11, AWAT1, H3-4, NR5A2, OR13D1, TRIM64C, RPL30, MEST, NRBP1, GP2, PACRGL, DIDO1, PPP4R4, GABRR2, MON1B,
CUL5, RPTOR, OXT, MYH8, KRTAP4-3, POLR3F, RFTN2, SPATS1, ZNF789, STK31, WIPI2, GYPB, ASCL3, GALNTL6, PLAAT4, KRTAP7-1, NLGN3, OR10G9, CSF1, RUNX1T1, UVRAG, UQCRHL, SCYGR1, PTPMT1, SLITRK6,
RPAIN, ACSM2A, ISCU, RAB43, MXD1, GLCCI1, KIR2DS4, NR2F1, KLRF1, TMEM17, SYPL2, LY6G6F, HSD17B6, TGFBR1, C4BPA, UGT3A1, SGPL1, MS4A2, BCO2, PTPN11, MEPE, CDK10, DPPA4, PMPCB, EIF4H,
FYB1, STXBP5, OR11H4, CISD1, SCN3A, CRIPTO3, MYO1A, TSGA13, WFDC3, DNTTIP1, VMA21, PPP1R36, SSU72L3, MRPL3, LRRC37A2, ATXN7L3B, PIP5K1A, PHF11, PEX39, NAIP, RPL21, NUP214, RDH12, S1PR1, SSUH2,
WDPCP, SYAP1, NWD1, CHMP1B, DHTKD1, MTMR14, ATG4C, VCL, SRRD, NDUFS5, PCCB, GABRP, XIRP2, VPS41, ZNF556, PARP2, SRPK2, CFAP161, UFC1, SGSM1, USO1, RNF17, PRAMEF14, CD70, ATP6V1E1,
LUC7L2, ZCCHC17, SNRNP40, G6PC3, ACTR3B, PCBP4, NUP85, CCDC9, MAPK15, ZFYVE19, COX10, SLC3A1, ARHGEF15, CRB3, RNF10, CCDC144A, ZNF559-ZNF177, GTF2IRD1, ZNF551, STIL
